Relations of Homo sapiens REPS2 in MSigDB transcription factor motif sets, through Pathway Commons

REPS2 has its expression controlled by BPTF; E2F1; EGR1; EGR2; EGR3; FOXA1; FOXI1; FOXJ1; FOXO4; GATA2; MAZ; MYOD1; REPIN1; SP1; TAL1; TCF3; TFDP1; ZEB1.